Set: developmental morphology variant
Species: Caenorhabditis elegans
Database: WormEnrichr library Phenotype AutoRIF Predicted zscore
Set type: genes predicted for the term from their co-expression with genes already linked to it

Genes (200):
adr-1, afd-1, alg-2, arf-1, arrd-1, arrd-4, asd-1, atf-6, attf-2, atz-1, bath-9, baz-2, bed-2, bet-2, C01G6.3, C05D9.7, C06A6.2, C06B8.7, C06E1.1, C07D10.5, C08F1.10, C08F1.11, C09E7.4, C16H3.3, C17E4.20,
C35E7.5, C39B5.2, C40A11.2, C40A11.3, C40A11.4, C40A11.6, C52B9.8, cam-1, cav-1, cbp-1, cdc-14, cdc-25.2, cdh-4, cdl-1, cdt-1, cec-1, cec-4, cec-5, cec-8, ced-11, ceh-20, ceh-27, ceh-36, ceh-58, ceh-86,
cfz-2, chd-3, chd-7, chdp-1, cht-1, citk-1, cnt-2, coh-1, cpg-24, cst-1, cyd-1, ddr-2, dgn-1, dhhc-1, die-1, dpff-1, dpy-21, dpy-22, dpy-27, E02D9.1, ebax-1, EEED8.15, EEED8.2, efn-4, elof-1,
elt-1, epc-1, epg-7, ergi-1, eya-1, F09C8.2, F13C5.2, F14B4.1, F20C5.6, F31A3.5, F33E2.5, F33H2.3, F44F1.6, F46H5.4, F48F7.6, F52G3.1, F53B3.5, F53G2.1, F53H1.4, F54D5.5, F58H1.5, F59C12.3, faxc-1, fbxc-40, fbxc-51,
flcn-1, fox-1, gei-4, grdn-1, hcp-6, hel-1, hil-2, hil-3, his-24, his-72, hlh-14, hlh-2, hmg-1.1, hmg-1.2, hmg-11, hmp-1, hpk-1, hrpa-1, hrpr-1, htz-1, ife-4, igcm-3, igcm-4, inx-2, inx-3,
jmjd-2, K04B12.2, kal-1, lbp-1, ldb-1, let-19, let-418, let-526, lgl-1, lido-9, lin-66, lron-11, lsy-2, lsy-22, mab-20, mbk-2, mec-8, mig-13, mig-2, mls-2, mnp-1, nono-1, nova-1, nra-3, nrde-3,
nsy-1, pbrm-1, pha-4, pkn-1, pqn-21, pxd-1, R02D5.1, R11G1.7, rabr-1, rsp-2, sax-3, sdn-1, set-16, sex-1, skr-21, spat-3, spdl-1, spig-12, sto-1, swan-1, swsn-1, swsn-4, swsn-7, syd-2, sys-1,
T05H4.11, T09B4.5, T22B7.4, T23C6.4, T24B8.3, T26C12.3, tam-1, tbx-2, ten-1, top-1, top-2, tres-1, tsp-21, ubc-3, unc-130, unc-37, unc-84, wnk-1, Y17G9B.2, Y49A10A.2, Y65A5A.1, Y82E9BR.17, ZK1053.4, ZK484.3, ZK512.1
